ZFY (zinc finger protein Y-linked)
Homo sapiens, ChEA3 tissue library, ovary

Content: genes co-expressed with the factor in samples of this tissue

Co-expressed genes (300):
RP3-343K2.4, RP11-136I14.3, RP11-424E7.6, ZSWIM5P3, YME1L1P1, PABPC1P9, APOOP3, GS1-531I17.2, RP11-3M1.3, OR52U1P, SPANXN5, MFAP1P1, RP11-451F14.1, RP11-248J23.5, RP11-108N13.1, LILRP2, RP11-272L13.4, MTCO2P21, DUSP21, TRBV5-1, RP11-188I24.1, ATXN7L2, MTCYBP32, MARK3P3, PPM1J,
TMED10P2, HTR2A, ST13P5, CYCSP24, PSMA2P1, CTC-303L1.1, RP11-570P14.1, AC013268.3, MTND5P19, RP11-260N14.1, RP11-453E17.4, DCAF13P1, RP13-383K5.4, RP13-39P12.2, RP11-340M11.1, AP000351.3, MSMP, BMPR1AP1, CCDC150P1, MRPS35P3, PTMAP2, FTH1P11, RP3-455H14.1, FRG1KP, AC004453.8,
HOXB4, RAB28P5, RP11-403P17.5, MRPL53P1, SEPHS1P7, GS1-124K5.10, HDX, CCDC17, FAM47DP, RP11-532L16.1, VDAC1P5, AC073150.6, OR14K1, RP11-467L19.11, RP11-425L10.1, RP11-93M12.1, MTND3P10, CTXND1, NRDE2, RP4-633I8.3, RP11-9J18.1, HEMGN, AC006335.11, RP11-141P6.1, SPINK13,
RP11-190A12.7, AC005682.6, AC010900.2, RP11-686D22.10, CFAP45, ZIK1P1, ARL14EPL, RP11-618P13.1, RPL35P2, ZNF547, MTND4P35, SLC24A3, PIGCP1, MIPEPP3, RP1-3E10.2, RP11-308D16.1, INHCAP, RPL31P52, RP11-114H7.1, SALL3, AC010150.1, MARK2P8, PSMB3P2, CLEC6A, RP11-524C21.1,
FP325317.1, CYP17A1, HSPA8P3, LRRC27, RP11-347C18.1, BTF3P12, RP3-407E4.3, DRD2, RP11-137N23.1, AQP7P1, UBASH3A, SPRED2, RAC1P4, OR14A16, RNF32, ADIG, GGTA1P, GCNT2P1, RPS4XP22, DDX18P5, AC006987.4, RP13-512J5.1, C9orf153, SIGLEC7, USP50,
KCNJ18, AC084219.2, FAM124B, CYB561A3, CTD-3030D20.1, NUBPL, PRRT1, ZNF81, TMSB4XP4, SUDS3P1, PRSS42P, HS6ST2, GOLGA1, GOLGA8O, APOBEC3G, LMO2, WDR7, BNIP3P42, FDPSP1, RPL7P59, HAUS6P1, RP3-510O8.3, RP11-366M4.11, PLAAT5, C1orf174,
AL365202.1, NFAM1, RP11-77H9.1, EIF4E2, RPS3P6, CH17-140K24.5, DDX11L16, CTD-2140B24.4, RPL21P10, ELMO1, OTUD6A, TPST2P1, HNRNPA1P46, RSL24D1P8, FGF22, SEPTIN7P8, ESAM, CFAP299, RAET1K, RP11-395C17.1, RPS3AP4, RP11-1016B18.1, RAC1P3, RP4-738P11.4, NFYA,
RP11-284B18.3, EIF4E1B, RP11-448K10.1, MTRF1, PRH2, KDM4D, MTCO2P27, AC096664.1, TARM1, REEP2, CAPNS2, OTOR, EGF, SPAG6, RP11-437B10.1, DPCD, RP11-290L7.5, SPATA31E3P, RPL5P6, CADM3, RP4-740C4.5, GPR85, BAK1P1, PCDHGC5, TLCD5,
GAPDHP32, GNG2, AC003989.4, NCAM1, TSPYL3, RNF25, C10orf90, CPEB3, TRBV7-2, CREM, CTD-2566J3.2, BGN, THAP12P3, ATG14, RP11-562A8.1, ADORA2BP1, RAD9B, TSPYL2, RP11-161H23.10, CATSPERG, AC093162.5, NEK4, RCOR3, EIF1AY, RP11-1094M14.7,
P3H4, SEPHS1P6, RP1-145M24.1, RAC1P2, P2RY12, RAP2C, LHX4, SEC14L1P1, SIRAL1, RP11-463D19.2, RP4-593M8.1, RP11-561C5.4, RERE, SLC22A5, GRM8, EIF2AK3, EIF4A1P1, AHCYP4, CALHM1, KLF17P1, IPO8P1, KRT8P4, TTLL13, TRIM64, MTHFD1P1,
ASIC2, CLPSL1, SYF2, RP11-235P11.1, CTD-2207O23.10, CALHM5, RP11-567M21.3, PMP2, HEY1, SAMD15, AC016734.2, BCAP31P1, TAFA5, CDC40, RP11-146E13.5, RNF20, MTND2P29, RP11-14I2.2, TESC, TRIM60P14, AKR1B1P1, RPL12P19, ANGPT4, TFEC, TIFA,
HTN3, RP11-160C18.2, AKAP7, AKAP4, ETFBKMT, RGP1, PSPC1P1, AP004289.2, ZNF106, CTA-246H3.11, TRIM43CP, RPS26P8, PCDHB14, PCDHA9, TTC12, ZNF320, CTC-756D1.1, ZNF233, COG7, SLC2A11, TMSB4Y, RP11-697N18.3, RP11-10A2.1, IL7, TESPA1
